Organism: Homo sapiens
Source: Rat Genome Database disease ontology annotations
Evidence codes: EXP inferred from experiment; IAGP association of genotype and phenotype

Genes annotated directly (1):
- RAF1 (Raf-1 proto-oncogene, serine/threonine kinase): EXP from CTD; IAGP from ClinVar; IAGP from OMIM; 7 more

Disease: Noonan syndrome with multiple lentigines 2
A Noonan syndrome with multiple lentigines that has material basis in heterozygous mutation in the RAF1 gene on chromosome 3p25.
Identifier: DOID:0080549
Synonyms: LEOPARD syndrome 2; LPRD2
Parent terms: is a Noonan syndrome with multiple lentigines
